Organism: Homo sapiens
Source: LncTarD

Negatively regulated targets (1):
- miR-372: Hepatocellular carcinoma, DNA methylation, cell proliferation(+);cell invasion(+); PMID 28415780

Regulator (lncRNA or gene): PCAT14 (prostate cancer associated transcript 14)
